# deoxynucleoside phosphate kinase activity, ATP as phosphate donor

Organism: Danio rerio
Source: Gene Ontology annotations
Aspect: molecular function
Evidence codes: IBA biological aspect of ancestor

Catalysis of the reaction: a 2'-deoxyribonucleoside 5'-phosphate + ATP = a 2'-deoxyribonucleoside 5'-diphosphate + ADP.

Genes annotated directly (1):
- cmpk2 (cytidine/uridine monophosphate kinase 2): enables, IBA

Further genes annotated to more specific terms (3):
- ak8 (adenylate kinase 8)
- cmpk1 (cytidine/uridine monophosphate kinase 1)
- dtymk (deoxythymidylate kinase (thymidylate kinase))

Identifier: GO:0047507
Parent terms: is a phosphotransferase activity, phosphate group as acceptor; is a nucleobase-containing compound kinase activity
Child terms with annotated genes: dTMP kinase activity (2); dCMP kinase activity (2)
